Organism: Homo sapiens
Source: Harmonizome dataset GAD Gene-Disease Associations
Association: gene-disease associations curated from genetic association studies
Measurement: genetic association by data aggregation from genome-wide association and other genetic association studies

Genes (7):
VDR, IL1B, TNF, NOS3, IL10, IL1A, GLA

Gene list: Fabry disease
